WW domain binding
Drosophila melanogaster, Gene Ontology annotations

Binding to a WW domain of a protein, a small module composed of 40 amino acids and plays a role in mediating protein-protein interactions via proline-rich regions.

Identifier: GO:0050699
Parent terms: is a protein domain specific binding
Aspect: molecular function
Evidence codes: IDA direct assay; IEA electronic annotation; IMP mutant phenotype; IPI physical interaction

Genes annotated directly (4):
- comm (commissureless): enables, IPI with Nedd4 PMID:12165468; IDA PMID:16531238
- Dys (Dystrophin): enables, IPI with Dg PMID:17215867; IEA
- N (Notch): enables, IDA PMID:17656366
- Ndfip (Nedd4 family interacting protein): enables, IMP PMID:20966964
